# GOBP_NEGATIVE_REGULATION_OF_MOLECULAR_FUNCTION

Organism: Mus musculus
Source: MSigDB 2026.2.Mm, GO biological process

negative regulation of molecular function

Members (326):
A2m, Abl1, Acp4, Adar, Adarb1, Adcyap1, Adgrv1, Adipoq, Adora2a, Agt, Aida, Ajuba, Akap5, Akap6, Akap9, Akt1s1, Amot, Angptl4, Angptl8, Ank3, Apba3, Apc, Apoa1, Apoa2, Arfgef1,
Arg2, Arl2, Arln, Arpp19, Arrb1, Arrb2, Atp5if1, Bag4, Banf1, Bbs4, Bscl2, Cabp1, Cacna1f, Cacnb3, Calm1, Calm2, Calm3, Cand1, Casp3, Cast, Cav1, Cav3, Cbarp, Ccar2, Cd300a,
Cdk5rap1, Cdk5rap2, Cdk5rap3, Cdkn1a, Cdkn1b, Cdkn2a, Cdkn2c, Ceacam1, Cep43, Cep85, Chmp6, Chp1, Clec12b, Cln3, Cnn3, Cnr1, Cnr2, Cnrip1, Coro1c, Cox11, Crb2, Crbn, Crhbp, Csk, Cttnbp2nl,
Dab2ip, Dapk1, Daxx, Dbndd2, Ddr2, Ddx11, Deptor, Dnaja1, Dnajc3, Drd1, Drd5, Dtnbp1, Dtx3l, Dusp10, Dusp7, Dysf, Ecm1, Efhb, Egln1, Eif2b1, Eif2b4, Eif2s1, Eif4a2, Epm2a, Eppin,
Erln, Errfi1, Fabp4, Fbxo5, Fbxo7, Fem1a, Fetub, Fmr1, Fxyd2, Gabbr1, Gadd45a, Gadd45b, Gadd45g, Gapdh, Garem1, Gckr, Ggnbp2, Gla, Gopc, Gpr35, Gprc5a, Gpsm1, Grk6, Grn, Gsk3b,
Gskip, Gstp1, Gstp2, Gtf2f1, Gzma, Hipk3, Hmga2, Hmgcr, Hnf4a, Hnrnpu, Hpca, Hrh3, Id2, Il10, Il6, Il7, Ilk, Ilrun, Inca1, Inppl1, Insr, Itgb1bp1, Kat2b, Kcnab1, Kcne1,
Kcne2, Kcne3, Kcnq1, Kcnrg, Lats1, Lats2, Lepr, Lrch1, Lrrk2, Ltf, Lyn, Mad2l1, Mad2l2, Map3k7, Mapk7, Mapk8ip1, Mast3, Men1, Mfsd8, Midn, Mkks, Mllt1, Mmp2, Mrln, Mstn,
Mt3, Mtnr1b, Nes, Nf1, Nf2, Nolc1, Nos1, Nos3, Nosip, Nostrin, Notch1, Npm1, Nppa, Npr3, Nprl2, Nqo1, Nup62, Oprl1, Oxa1l, Palm, Paqr3, Park7, Parp9, Pcp4, Pdcd4,
Pecam1, Pkd2, Pkia, Pkib, Pkig, Pkn1, Plec, Plin5, Pln, Plxnb3, Por, Ppargc1a, Ppia, Ppm1e, Ppp1r12a, Prdx3, Prdx5, Prkar1a, Prkca, Prkcz, Prkn, Prkrip1, Prpsap1, Psen1, Psme3ip1,
Pten, Ptk6, Ptpn1, Ptpn22, Ptpn5, Ptpn6, Ptprc, Ptprf, Ptprj, Ptprn2, Pxk, Pycard, Ramp3, Rap1gds1, Rb1, Rcc2, Rd3, Renbp, Rgn, Rgs14, Rgs9, Ripor1, Ripor2, Rrp1b, Rtraf,
Serpina1a, Serpina1b, Serpina1d, Serpina1e, Serpinb13, Serpinb1a, Serpinb1b, Serpinb1c, Serpinb8, Serpine1, Serpine2, Sfrp1, Sfrp2, Sfrp5, Sh3bp4, Sh3bp5, Shb, Slc27a4, Slc4a1, Sln, Smo, Smyd3, Snx27, Socs4, Socs5,
Sox11, Spink1, Spink2, Spink5, Spink6, Spock3, Spry1, Spry2, Spry4, Srcin1, Stfa1, Stfa2, Stk38, Sympk, Taf7, Tfap4, Thy1, Tigar, Timp1, Timp2, Tlr9, Tmbim1, Tmed2, Tmem132c, Tmem225,
Tnnc1, Tnni3, Tnnt2, Trib3, Trp73, Tsc1, Tsc2, Tsg101, Ttc8, Ubash3b, Ublcp1, Ubqln1, Uri1, Usp17le, Usp44, Vcpkmt, Vps25, Wapl, Wee2, Wnk1, Wnk4, Zfas1, Zfp36, Zfp90, Zfyve28,
Zgpat

Exact source: GO:0044092
